Organism: Homo sapiens
Source: Alliance of Genome Resources disease annotations
Evidence codes: IAGP association of genotype and phenotype; IEA electronic annotation

Associated genes (1):
- DYNC1H1 (dynein cytoplasmic 1 heavy chain 1): implicated, IAGP | implicated via orthology, IEA based on DYN1 (Sce)

Disease: spinal muscular atrophy with lower extremity predominant 1
A spinal muscular atrophy with lower extremity predominance that has material basis in heterozygous mutation in the DYNC1H1 gene on chromosome 14q32.
Identifier: DOID:0070351
Synonyms: Kugelberg-Welander syndrome, autosomal dominant; lower extremity-predominant spinal muscular atrophy 1, autosomal dominant; proximal juvenile spinal muscular atrophy, autosomal dominant; SMA-LED; SMALED1; Spinal Muscular Atrophy, Childhood, Proximal, Autosomal Dominant
Parent terms: is a spinal muscular atrophy with lower extremity predominant
